Organism: Schizosaccharomyces pombe
Source: PomBase single-locus phenotype annotations

Genes whose perturbation gives this phenotype (1):
- dcp2 (mRNA-decapping complex catalytic subunit Dcp2): dcp2-delta1-101 (partial_amino_acid_deletion, Not assayed or wild type, Enzyme assay data) PMID:16341225; dcp2-E147Q (amino_acid_mutation, Not assayed or wild type, Enzyme assay data) PMID:16341225; dcp2-E147Q (amino_acid_mutation, Not assayed or wild type, Enzyme assay data) PMID:27183195; 3 more

Phenotype: abolished m7G(5')pppN diphosphatase activity
A molecular function phenotype in which m7G(5')pppN diphosphatase activity is absent.
Identifier: FYPO:0003940
Synonyms: m7G(5')pppN diphosphatase activity abolished
Parent terms: is a abolished catalytic activity; is a abnormal m7G(5')pppN diphosphatase activity
